Relations of Homo sapiens TXLNG in curated interaction databases, through Pathway Commons

TXLNG interacts with AZI2 (BioGRID) [PMID 21903422]; BICD2 (BioGRID) [PMID 28718761]; BTF3 (BioGRID) [PMID 33644029, 33961781]; CDV3 (BioGRID) [PMID 26344197]; CEP128 (IntAct/BioGRID) [PMID 26638075]; CEP135 (IntAct/BioGRID) [PMID 26638075, 34079125]; CEP162 (IntAct/BioGRID) [PMID 26638075]; CEP44 (IntAct/BioGRID) [PMID 26638075]; CEP63 (IntAct/BioGRID) [PMID 26638075, 33961781]; CEP89 (IntAct/BioGRID) [PMID 26638075]; CFTR (IntAct) [PMID 36012204]; CHAMP1 (BioGRID) [PMID 22939629]; CLUAP1 (BioGRID) [PMID 29615496]; CNTRL (IntAct/BioGRID) [PMID 26638075]; CPNE2 (IntAct/BioGRID) [PMID 28514442, 33961781]; CUEDC1 (BioGRID) [PMID 33961781]; DDX17 (BioGRID) [PMID 26344197]; DLL1 (BioGRID) [PMID 33961781]; DNAJC2 (BioGRID) [PMID 33957083]; EFTUD2 (BioGRID) [PMID 28515276]; ENO1 (BioGRID) [PMID 22658674]; ENTHD1 (BioGRID) [PMID 33961781]; EP300 (BioGRID) [PMID 33742100]; FBF1 (IntAct/BioGRID) [PMID 26638075]; GRAMD2B (IntAct/BioGRID) [PMID 26186194, 28514442, 33961781].
TXLNG interacts with HAP1 (BioGRID) [PMID 33961781]; HERC2 (BioGRID) [PMID 25476789]; HIF1AN (IntAct/BioGRID) [PMID 28514442, 33961781]; HSPA2 (BioGRID) [PMID 33961781]; KBTBD4 (BioGRID) [PMID 33417871]; KIF2B (IntAct/BioGRID) [PMID 28514442, 33961781]; KRAS (BioGRID) [PMID 30639242]; KRT16 (BioGRID) [PMID 33961781]; KRT27 (BioGRID) [PMID 33961781]; KRT31 (BioGRID) [PMID 33961781]; KRT32 (BioGRID) [PMID 33961781]; KRT34 (BioGRID) [PMID 33961781]; KRT37 (BioGRID) [PMID 33961781]; KRT38 (BioGRID) [PMID 33961781]; KRT40 (BioGRID) [PMID 33961781]; MAX (IntAct/BioGRID) [PMID 20936779]; MCL1 (BioGRID) [PMID 31536960]; MED4 (IntAct/BioGRID) [PMID 25281560]; MIS18A (IntAct/BioGRID) [PMID 28514442, 33961781]; MOV10 (BioGRID) [PMID 22658674]; NAP1L2 (BioGRID) [PMID 33961781]; NDC80 (BioGRID) [PMID 34079125]; NIN (BioGRID) [PMID 28718761]; NINL (IntAct/BioGRID) [PMID 26638075]; NRIP1 (IntAct) [PMID 35914814].
TXLNG interacts with NTRK1 (BioGRID) [PMID 25921289]; NUCB1 (BioGRID) [PMID 33961781]; NXF1 (BioGRID) [PMID 22658674]; ODAD1 (BioGRID) [PMID 33961781]; OFD1 (IntAct/BioGRID) [PMID 26638075]; PCM1 (IntAct/BioGRID) [PMID 26638075, 34079125]; PEBP1 (BioGRID) [PMID 31536960]; PSTK (BioGRID) [PMID 33417976]; RET (BioGRID) [PMID 26638075, 34079125]; RGS20 (IntAct/BioGRID) [PMID 28514442, 33961781]; RPL31 (BioGRID) [PMID 34079125]; SMARCC2 (BioGRID) [PMID 26344197]; SNRNP27 (IntAct/BioGRID) [PMID 28514442, 33961781]; SPICE1 (IntAct/BioGRID) [PMID 26638075]; SSX2IP (IntAct/BioGRID) [PMID 26638075]; STAU1 (BioGRID) [PMID 36232890]; STUB1 (IntAct/BioGRID) [PMID 25036637, 33961781]; STX4 (HPRD) [PMID 15184072]; TANK (IntAct/BioGRID) [PMID 30561431]; TBK1 (BioGRID) [PMID 21903422, 29395067, 37506885]; TCL1A (BioGRID) [PMID 33961781]; TIPARP (BioGRID) [PMID 35439318]; TLN1 (BioGRID) [PMID 22939629]; TNNT3 (BioGRID) [PMID 33961781]; TNRC6A (BioGRID) [PMID 29395067].
TXLNG interacts with TOP3B (BioGRID) [PMID 34709727]; TRIM44 (IntAct/BioGRID) [PMID 28514442, 33961781]; TRIM67 (BioGRID) [PMID 36215168]; TTC4 (BioGRID) [PMID 22939629]; TXLNA (IntAct/BioGRID) [PMID 21903422, 22939629, 27173435, 28514442, 33961781]; TXLNB (IntAct/BioGRID) [PMID 21903422, 28514442, 33961781]; UBA1 (BioGRID) [PMID 22939629]; USP3 (BioGRID) [PMID 22939629]; VIRMA (BioGRID) [PMID 29507755]; WHAMMP3 (BioGRID) [PMID 33961781]; WIPF2 (BioGRID) [PMID 22939629]; ZC3H11A (BioGRID) [PMID 22939629]; ZFAND6 (BioGRID) [PMID 26344197]; ZNF426 (BioGRID) [PMID 33961781]; ZNF48 (BioGRID) [PMID 33961781].